cell growth involved in cardiac muscle cell development (GO:0061049)
Rattus norvegicus, miEAA, GO Annotations mature

microRNAs (7):
rno-miR-195-5p, rno-miR-199a-5p, rno-miR-21-3p, rno-miR-214-3p, rno-miR-23a-3p, rno-miR-23b-3p, rno-miR-24-3p
